transforming growth factor beta binding
Homo sapiens, Harmonizome dataset GO Molecular Function Annotations

Interacting selectively and non-covalently with TGF-beta, transforming growth factor beta, a multifunctional peptide that controls proliferation, differentiation and other functions in many cell types. (Gene Ontology, GO_0050431)

Link: http://amigo.geneontology.org/amigo/term/GO:0050431
Set type: molecular function
Association: gene-molecular function associations from curated gene annotations
Measurement: association by literature curation

Genes (16):
ACVR1 ACVRL1 CD109 CD36 ENG HYAL2 ITGAV LTBP1 LTBP3 LTBP4 TGFB3 TGFBR1 TGFBR2 TGFBR3 THBS1 VASN
